hsa-miR-485-3p
Homo sapiens, Harmonizome dataset TargetScan Predicted Nonconserved microRNA Targets

Link: http://www.targetscan.org/cgi-bin/targetscan/vert_70/targetscan.cgi?mirg=hsa-miR-485-3p
Set type: microRNA
Association: target gene-microRNA associations predicted using nonconserved miRNA seed sequences
Measurement: association by computational motif search

Genes (296):
CLEC1B USP49 ZNF813 NAALAD2 ALDH18A1 ZNF441 ZNHIT6 TRABD2A DNAJC24 RUFY2 TMSB10 IFRD1 GLRX3 CDH19 GTF3C3 WDR35 AKAP1 CEACAM1 MPHOSPH8 MTM1 MAB21L1 PLCL2 MCM8 RBM28 CALCRL
AK3 GALC SLC36A3 CTPS2 EIF3B ADGRG2 CSTF3 MAT1A DYNLT5 SOX7 SLFN5 TAF4 TPGS2 BNIP2 USP37 ZNF30 ZC3H13 KBTBD6 PLA2G4A PCDH7 CCNJ CPOX BBS9 FMO3 HSPA6
MATN3 INTS6L APRG1 LSM11 HEMK2 GNA14 MCM6 ZMYM1 ZNF776 SLC8A1 SVIP CCN1 ZNF274 ZNF233 RAB38 PGRMC1 CAP2 TPH2 ZNF10 NUDT16 SDHAF3 NPHP3 SLC6A15 CHAMP1 TTI2
ASTN1 PRKAR2A EFCAB5 OXGR1 PIGK CETN3 GRSF1 CD36 ZNF197 HPS3 ATP1B4 ZNF266 NLRP8 ZNF557 NRG1 PRPH2 PDE4DIP LEPR HEPACAM2 DMXL2 CD46 INO80D ZNF626 SLC9A8 TLCD4
TRIM24 SRSF2 GIN1 VMA21 MELK RCBTB1 BICC1 GRM6 ZNF257 TRMT5 NOM1 CHGA TTL MEOX2 CEP44 MTMR9 HMBOX1 CANX PSG1 CEP72 DBX2 ZNF302 TRIM8 MAGEE1 SCML2
WFDC6 CDH15 CPNE8 INPP1 MTRF1 MBIP GDAP2 IL1RN YLPM1 ZNF181 ARHGAP6 S100PBP MUC15 TTPAL KCNJ5-AS1 CACNA2D4 C17orf75 HMMR C22orf39 RNF146 SLC30A8 ALG14 RUFY3 ZNF568 DENND1B
RBAK GOLGA8B CHRDL1 FBLN1 DNAJC27 RPL34 DDX21 PPM1B CWF19L2 TMEM50B ASXL1 ZNF100 TRIM2 HACD4 IQGAP1 PIGB COX19 CCDC68 PLSCR1 MYOM1 MCM10 PLRG1 GOLGA8A SCML1 ANKRD18A
ITM2B AQR ZNF397 RRP15 OR10W1 IDS FAABTP LRRK2 RGPD5 SEMA4A RGPD4 TANC1 PPM1A CPED1 ZMYM4 ACTB C11orf21 NID1 RPL22 WDR17 SLC35A5 UPRT FCRL4 P2RY1 CSGALNACT2
NRF1 TMEM67 NRAS POLR3GL RGPD6 HEXIM1 RAP2A KIF1B SHISA2 SUPT7L RGPD8 TEX56P LRRC55 HYPK PRRX1 RIT1 NCKAP5 TEX12 MBP FCAMR TMEM132E-DT C11orf87 PEAK1 SUN1 SCN9A
KBTBD8 PON3 RAB40B PER3 RAI2 TEPSIN FBXL7 SGIP1 MRO COL4A3 NSD1 GRPR POLR2D ZNF250 PBDC1 STEAP2 ULBP1 RGS21 ANKRD46 GLYAT AFAP1 TBC1D13 PCDHB2 BTG2 SIRT1
ESAM MAP1LC3B CKAP2 CCNL2 DCUN1D5 SYTL4 ZNF264 GRIA4 SPTLC1 PPIP5K1 GALNT1 SLC49A4 THBS1 C8orf44-SGK3 AKIRIN2 IFIT1 MGARP ZNF518A TMEM178A RPL23A XG SGK3 NEK4 TENT2 RIPOR2
CAMSAP1 PDHX NUDCD1 PCDH18 TUT7 SAP18 CAPN7 NUDT19 GEMIN2 CALHM5 IBTK MS4A3 HYCC1 DDX39A MCU RLN1 RAB31 ABRACL GCA OGA CLEC4M
